Organism: Rattus norvegicus
Source: miEAA, GO Annotations indirect mature

microRNAs (1):
rno-miR-101a-3p

microRNA set: morphogenesis of an epithelium (GO:0002009)
